# Metacarpal synostosis

Organism: Homo sapiens
Source: Human Phenotype Ontology gene annotations

Fusion involving two or more metacarpal bones (A synostosis of the first metacarpal and the proximal phalanx of the thumb can also be observed, note that the first metacarpal bone corresponds to a proximal phalanx).

Genes with this phenotype in their diseases (9):
- FGF9 (fibroblast growth factor 9): multiple synostoses syndrome 3 (OMIM:612961)
- TWIST1 (twist family bHLH transcription factor 1): Non-syndromic bicoronal craniosynostosis (ORPHA:35099, occasional)
- HOXD13 (homeobox D13): Syndactyly type 5 (ORPHA:93406, very frequent)
- ZIC1 (Zic family zinc finger 1): Non-syndromic bicoronal craniosynostosis (ORPHA:35099, occasional)
- POR (cytochrome p450 oxidoreductase): Congenital adrenal hyperplasia due to cytochrome P450 oxidoreductase deficiency (ORPHA:95699, occasional)
- BHLHA9 (basic helix-loop-helix family member a9): Mesoaxial synostotic syndactyly with phalangeal reduction (ORPHA:157801, very frequent)
- TCF12 (transcription factor 12): Non-syndromic bicoronal craniosynostosis (ORPHA:35099, occasional)
- LRP4 (LDL receptor related protein 4): Cenani-Lenz syndactyly syndrome (OMIM:212780, 11/12)
- FGFR3 (fibroblast growth factor receptor 3): Non-syndromic bicoronal craniosynostosis (ORPHA:35099, occasional)

Further genes annotated to more specific terms (7):
EIF4A3 FGF16 GDF5 NOG NONO PQBP1 SMOC1

Identifier: HP:0009701
Synonyms: Fused long bones of hand; Synostosis involving metacarpal bones; Synostosis involving the metacarpal bones
Parent terms: is a Synostosis involving bones of the hand; is a Abnormal metacarpal morphology; is a Synostosis of metacarpals/metatarsals
Child terms with annotated genes: Metacarpophalangeal synostosis (4); Synostosis involving the 1st metacarpal (2); Synostosis involving the 4th metacarpal (4); Synostosis involving the 5th metacarpal (4)
